Organism: Homo sapiens
Source: Enrichr library PFOCR Pathways 2023
Set type: genes read from a pathway figure of a published paper
Resource: https://pfocr.wikipathways.org/

Genes (23):
ABCG2 ADM ANGPT1 ANGPT2 ANGPT4 CCNG2 CD44 CXCR4 FGF3 HIF1A HK1 HK2 IGF2 LDHA NANOG PFKL PGF PGK1 PKM TGFA TGFB1 VEGFA VHL

Gene list: PMC6625878 F1
Study: PMC6625878
